# regulation of G2/M transition of mitotic cell cycle

Organism: Mus musculus
Source: Gene Ontology annotations
Aspect: biological process
Evidence codes: IBA biological aspect of ancestor; IEA electronic annotation; IMP mutant phenotype; ISO sequence orthology; ISS sequence or structural similarity

Any signaling pathway that modulates the activity of a cell cycle cyclin-dependent protein kinase to modulate the switch from G2 phase to M phase of the mitotic cell cycle.

Genes annotated directly (10):
- Cdkn1a (cyclin dependent kinase inhibitor 1A): involved in, IEA; ISO
- Cenpf (centromere protein F): involved in, IBA; IEA; ISO
- Ctc1 (CTS telomere maintenance complex component 1): acts upstream of or within, IMP PMID:22531781
- Hacd1 (3-hydroxyacyl-CoA dehydratase 1): acts upstream of or within, IMP (occurs in myoblast; regulates G2/M transition of mitotic cell cycle) PMID:22106411
- Kcnh5 (potassium voltage-gated channel, subfamily H (eag-related), member 5): acts upstream of or within, ISO PMID:22855790
- Kif14 (kinesin family member 14): involved in, ISS; IEA; ISO
- Mark3 (MAP/microtubule affinity regulating kinase 3): involved in, ISS; ISO
- Pkia (protein kinase inhibitor, alpha): acts upstream of or within, IMP PMID:7836431
- Prkcq (protein kinase C, theta): involved in, ISO
- Rnaseh2b (ribonuclease H2, subunit B): acts upstream of or within, IMP (regulates G2/M transition of mitotic cell cycle) PMID:22802351

Further genes annotated to more specific terms (99):
Abraxas1, App, Atm, Atr, Aurkb, Aven, Babam1, Babam2, Bard1, Blm, Brca1, Brcc3, Brcc3dc, Brd4, Brsk1, Camk2d, Ccnb1, Ccnd1, Ccng1, Cdc14b, Cdc25a, Cdc25b, Cdc25c, Cdc7, Cdk1,
Cdk4, Cdk5rap3, Chek1, Chfr, Chmp4c, Clspn, Creb3l1, D7Ertd443e, Donson, Dtl, Etaa1, Fbxo5, Fhl1, Foxn3, Foxo4, Fzr1, Gpr132, Gtpbp4, Hexim2, Hspa2, Hus1, Hus1b, Ier3, Inip, Ints3,
Lmnb1, Mbd4, Mbtps1, Mbtps2, Miip, Mre11a, Mrnip, Mta3, Nabp1, Nabp2, Nae1, Nbn, Nop53, Pabir1, Pbx1, Pdik1l, Pim1, Pinx1, Pkmyt1, Plk1, Rab11a, Rad17, Rad21, Rad50, Rad51b,
Rad51c, Rbbp8, Rcc2, Rint1, Rrm1, Rrm2b, Sin3a, Smarcd3, Stk35, Stox1, Syf2, Taok1, Taok2, Taok3, Ticrr, Topbp1, Trim39, Uimc1, Vps4a, Vps4b, Wee1, Wnt10b, Zfp830, Zfyve19

Identifier: GO:0010389
Synonyms: regulation of mitotic entry
Parent terms: is a regulation of mitotic cell cycle phase transition; is a regulation of cell cycle G2/M phase transition
Regulates: regulates G2/M transition of mitotic cell cycle
Child terms with annotated genes: positive regulation of G2/M transition of mitotic cell cycle (31); negative regulation of G2/M transition of mitotic cell cycle (73)
